medium-chain fatty acid biosynthetic process
Sus scrofa, Gene Ontology annotations

The chemical reactions and pathways resulting in the formation of a medium-chain fatty acid. A medium-chain fatty acid has an aliphatic tail containing 6 to 12 carbons.

Identifier: GO:0051792
Synonyms: medium chain fatty acid biosynthesis; medium chain fatty acid biosynthetic process; medium-chain fatty acid anabolism; medium-chain fatty acid biosynthesis; medium-chain fatty acid formation; medium-chain fatty acid synthesis
Parent terms: is a fatty acid biosynthetic process; is a medium-chain fatty acid metabolic process
Aspect: biological process
Evidence codes: IBA biological aspect of ancestor; IEA electronic annotation

Genes annotated directly (4):
- ABHD1 (abhydrolase domain containing 1): involved in, IBA
- ABHD2 (abhydrolase domain containing 2, acylglycerol lipase): involved in, IBA
- ABHD3 (abhydrolase domain containing 3, phospholipase): involved in, IBA
- OXSM (3-oxoacyl-ACP synthase, mitochondrial): involved in, IEA
